Kalrn
Mus musculus, miEAA, miRTarBase mature

microRNAs (10):
mmu-miR-136-5p, mmu-miR-183-5p, mmu-miR-1927, mmu-miR-26a-5p, mmu-miR-298-5p, mmu-miR-511-5p, mmu-miR-532-5p, mmu-miR-709, mmu-miR-804, mmu-miR-9-5p
